Organism: Rattus norvegicus
Source: miEAA, miRWalk GO mature

microRNAs (24):
rno-miR-15b-5p, rno-miR-30b-5p, rno-miR-223-3p, rno-miR-30e-5p, rno-miR-30a-5p, rno-miR-328a-3p, rno-miR-1-3p, rno-miR-138-5p, rno-let-7a-5p, rno-let-7c-5p, rno-let-7d-3p, rno-miR-320-3p, rno-miR-16-5p, rno-miR-338-3p, rno-let-7i, rno-let-7i-5p, rno-miR-382-5p, rno-miR-30c-5p, rno-miR-30d-5p, rno-miR-92a-3p, rno-miR-129-5p, rno-let-7b-5p, rno-let-7b, rno-miR-185-5p

microRNA set: GO0051721 protein phosphatase 2a binding
